Compound: iodoacetamide
Species: Homo sapiens
Database: DSigDB
Evidence: PubChem bioassay activity

Targets (13):
- TP53 (tumor protein p53): Potency 5.0119 uM; Potency 6.3096 uM
- RGS4 (regulator of G protein signaling 4): Potency 18.8876 uM
- KAT2A (lysine acetyltransferase 2A): Potency 10.0 uM
- VDR (vitamin D receptor): Potency 79.4328 uM
- CYP3A4 (cytochrome P450 family 3 subfamily A member 4)
- ALOX15 (arachidonate 15-lipoxygenase): Potency 31.6228 uM
- MPHOSPH8 (M-phase phosphoprotein 8): Potency 8.9125 uM
- ALDH1A1 (aldehyde dehydrogenase 1 family member A1): Potency 28.1838 uM
- CYP1A2 (cytochrome P450 family 1 subfamily A member 2)
- GLA (galactosidase alpha): Potency 22.3872 uM
- THPO (thrombopoietin): Potency 3.1623 uM
- USP2 (ubiquitin specific peptidase 2): Potency 25.1189 uM
- EHMT2 (euchromatic histone lysine methyltransferase 2): Potency 0.631 uM; Potency 2.3778 uM
